Organism: Nakaseomyces glabratus CBS 138
Source: Gene Ontology annotations
Aspect: biological process
Evidence codes: IEA electronic annotation

Genes annotated directly (1):
- CAGL0J09988g: acts upstream of or within, IEA

Further genes annotated to more specific terms (3):
CAGL0C00517g, CAGL0E04070g, CAGL0I09240g

GO term: protein methylation
The addition of a methyl group to a protein amino acid. A methyl group is derived from methane by the removal of a hydrogen atom.
Identifier: GO:0006479
Synonyms: protein amino acid methylation
Parent terms: is a protein alkylation; is a macromolecule methylation
Child terms with annotated genes: N-terminal protein amino acid methylation (1); peptidyl-lysine methylation (1); peptidyl-arginine methylation (1)
